transmembrane receptor protein tyrosine phosphatase activity (GO:0005001)
Homo sapiens, miEAA, GO Annotations indirect mature

microRNAs (308):
hsa-let-7a-2-3p, hsa-let-7c-3p, hsa-let-7g-3p, hsa-miR-1-3p, hsa-miR-103a-2-5p, hsa-miR-10a-5p, hsa-miR-10b-5p, hsa-miR-1225-3p, hsa-miR-1228-3p, hsa-miR-1229-3p, hsa-miR-1236-3p, hsa-miR-1238-3p, hsa-miR-124-3p, hsa-miR-1246, hsa-miR-1253, hsa-miR-1260b, hsa-miR-1264, hsa-miR-1268a, hsa-miR-1268b, hsa-miR-1275, hsa-miR-1276, hsa-miR-1279, hsa-miR-1283, hsa-miR-1296-3p, hsa-miR-1298-3p,
hsa-miR-130a-3p, hsa-miR-130b-3p, hsa-miR-130b-5p, hsa-miR-133b, hsa-miR-135a-5p, hsa-miR-141-3p, hsa-miR-149-3p, hsa-miR-149-5p, hsa-miR-150-5p, hsa-miR-15a-5p, hsa-miR-15b-3p, hsa-miR-15b-5p, hsa-miR-16-5p, hsa-miR-17-5p, hsa-miR-181a-5p, hsa-miR-1827, hsa-miR-186-3p, hsa-miR-186-5p, hsa-miR-190a-3p, hsa-miR-1910-3p, hsa-miR-1914-5p, hsa-miR-192-5p, hsa-miR-193b-3p, hsa-miR-195-5p, hsa-miR-197-3p,
hsa-miR-19a-3p, hsa-miR-19b-3p, hsa-miR-200a-3p, hsa-miR-200b-3p, hsa-miR-200c-3p, hsa-miR-204-5p, hsa-miR-205-5p, hsa-miR-20a-5p, hsa-miR-211-3p, hsa-miR-211-5p, hsa-miR-2115-5p, hsa-miR-215-5p, hsa-miR-218-5p, hsa-miR-219b-3p, hsa-miR-221-3p, hsa-miR-2276-5p, hsa-miR-24-3p, hsa-miR-2467-3p, hsa-miR-25-5p, hsa-miR-26b-5p, hsa-miR-298, hsa-miR-29a-5p, hsa-miR-301a-3p, hsa-miR-301b-3p, hsa-miR-302f,
hsa-miR-30a-5p, hsa-miR-30c-1-3p, hsa-miR-30c-2-3p, hsa-miR-3126-3p, hsa-miR-3149, hsa-miR-3157-5p, hsa-miR-3163, hsa-miR-3175, hsa-miR-3190-3p, hsa-miR-3190-5p, hsa-miR-3198, hsa-miR-3201, hsa-miR-328-5p, hsa-miR-331-3p, hsa-miR-335-5p, hsa-miR-340-3p, hsa-miR-340-5p, hsa-miR-342-3p, hsa-miR-342-5p, hsa-miR-3606-3p, hsa-miR-3666, hsa-miR-3675-3p, hsa-miR-3679-3p, hsa-miR-3680-3p, hsa-miR-3714,
hsa-miR-371a-5p, hsa-miR-371b-5p, hsa-miR-372-5p, hsa-miR-373-5p, hsa-miR-374b-3p, hsa-miR-377-5p, hsa-miR-3909, hsa-miR-3924, hsa-miR-3926, hsa-miR-3928-3p, hsa-miR-423-3p, hsa-miR-424-5p, hsa-miR-425-3p, hsa-miR-4257, hsa-miR-4270, hsa-miR-4279, hsa-miR-4282, hsa-miR-4287, hsa-miR-429, hsa-miR-4295, hsa-miR-4297, hsa-miR-4309, hsa-miR-4311, hsa-miR-4441, hsa-miR-4446-5p,
hsa-miR-4447, hsa-miR-4464, hsa-miR-4469, hsa-miR-4472, hsa-miR-4484, hsa-miR-4486, hsa-miR-4490, hsa-miR-4494, hsa-miR-4504, hsa-miR-450b-5p, hsa-miR-452-3p, hsa-miR-4524a-5p, hsa-miR-4524b-3p, hsa-miR-4524b-5p, hsa-miR-4525, hsa-miR-4530, hsa-miR-4537, hsa-miR-454-3p, hsa-miR-455-3p, hsa-miR-455-5p, hsa-miR-4633-3p, hsa-miR-4649-3p, hsa-miR-4651, hsa-miR-4653-3p, hsa-miR-4655-3p,
hsa-miR-4660, hsa-miR-4662a-5p, hsa-miR-4665-5p, hsa-miR-4671-3p, hsa-miR-4676-5p, hsa-miR-4677-3p, hsa-miR-4679, hsa-miR-4684-5p, hsa-miR-4685-3p, hsa-miR-4691-3p, hsa-miR-4699-3p, hsa-miR-4704-3p, hsa-miR-4723-5p, hsa-miR-4726-3p, hsa-miR-4728-5p, hsa-miR-4730, hsa-miR-4738-3p, hsa-miR-4748, hsa-miR-4753-3p, hsa-miR-4755-5p, hsa-miR-4766-3p, hsa-miR-4768-5p, hsa-miR-4773, hsa-miR-4774-5p, hsa-miR-4787-5p,
hsa-miR-4791, hsa-miR-4795-5p, hsa-miR-486-3p, hsa-miR-493-5p, hsa-miR-497-5p, hsa-miR-499b-5p, hsa-miR-5006-3p, hsa-miR-5009-3p, hsa-miR-5010-5p, hsa-miR-5011-5p, hsa-miR-503-5p, hsa-miR-507, hsa-miR-513a-3p, hsa-miR-513b-3p, hsa-miR-513c-3p, hsa-miR-515-3p, hsa-miR-520d-5p, hsa-miR-524-5p, hsa-miR-539-5p, hsa-miR-542-3p, hsa-miR-548ac, hsa-miR-548ae-3p, hsa-miR-548ah-3p, hsa-miR-548aj-3p, hsa-miR-548am-3p,
hsa-miR-548an, hsa-miR-548aq-3p, hsa-miR-548bb-3p, hsa-miR-548c-3p, hsa-miR-548d-3p, hsa-miR-548h-3p, hsa-miR-548j-3p, hsa-miR-548s, hsa-miR-548x-3p, hsa-miR-548z, hsa-miR-557, hsa-miR-5580-3p, hsa-miR-5581-5p, hsa-miR-5582-3p, hsa-miR-5583-3p, hsa-miR-561-5p, hsa-miR-5680, hsa-miR-5698, hsa-miR-574-5p, hsa-miR-575, hsa-miR-580-3p, hsa-miR-583, hsa-miR-585-3p, hsa-miR-608, hsa-miR-6086,
hsa-miR-6134, hsa-miR-615-3p, hsa-miR-616-5p, hsa-miR-619-3p, hsa-miR-623, hsa-miR-624-5p, hsa-miR-625-5p, hsa-miR-627-5p, hsa-miR-629-3p, hsa-miR-629-5p, hsa-miR-630, hsa-miR-642a-5p, hsa-miR-646, hsa-miR-6499-3p, hsa-miR-6500-5p, hsa-miR-651-3p, hsa-miR-6511a-5p, hsa-miR-6515-3p, hsa-miR-6516-5p, hsa-miR-658, hsa-miR-664a-3p, hsa-miR-670-3p, hsa-miR-6715b-3p, hsa-miR-6731-5p, hsa-miR-6734-5p,
hsa-miR-6736-3p, hsa-miR-6747-3p, hsa-miR-6752-5p, hsa-miR-6754-5p, hsa-miR-6758-5p, hsa-miR-676-5p, hsa-miR-6760-5p, hsa-miR-6763-3p, hsa-miR-6768-3p, hsa-miR-6770-5p, hsa-miR-6771-3p, hsa-miR-6785-5p, hsa-miR-6788-5p, hsa-miR-6795-5p, hsa-miR-6803-3p, hsa-miR-6809-3p, hsa-miR-6827-3p, hsa-miR-6830-5p, hsa-miR-6832-3p, hsa-miR-6833-3p, hsa-miR-6838-5p, hsa-miR-6842-5p, hsa-miR-6849-3p, hsa-miR-6852-3p, hsa-miR-6854-3p,
hsa-miR-6856-5p, hsa-miR-6858-3p, hsa-miR-6867-3p, hsa-miR-6870-5p, hsa-miR-6871-5p, hsa-miR-6874-5p, hsa-miR-6878-5p, hsa-miR-6883-5p, hsa-miR-6885-5p, hsa-miR-6887-5p, hsa-miR-6892-3p, hsa-miR-7106-3p, hsa-miR-7109-5p, hsa-miR-7110-3p, hsa-miR-7110-5p, hsa-miR-7111-5p, hsa-miR-7113-3p, hsa-miR-7156-3p, hsa-miR-744-5p, hsa-miR-7702, hsa-miR-7844-5p, hsa-miR-7849-3p, hsa-miR-7851-3p, hsa-miR-7854-3p, hsa-miR-8076,
hsa-miR-8085, hsa-miR-877-3p, hsa-miR-891b, hsa-miR-9-5p, hsa-miR-924, hsa-miR-92a-2-5p, hsa-miR-935, hsa-miR-939-3p
